Organism: Homo sapiens
Source: Enrichr library BioPlex 2017
Set type: proteins that physically interact with the named protein or belong to its complex
Resource: http://bioplex.hms.harvard.edu/

Genes (13):
- WASF2 (WASP family member 2)
- ABI2 (abl interactor 2)
- WASF1 (WASP family member 1)
- NCKAP1 (NCK associated protein 1)
- XAGE1A (X antigen family member 1A)
- KLHL15 (kelch like family member 15)
- CYFIP1 (cytoplasmic FMR1 interacting protein 1)
- TMCO6 (transmembrane and coiled-coil domains 6)
- RAD50 (RAD50 double strand break repair protein)
- ABI1 (abl interactor 1)
- LSM5 (LSM5 homolog, U6 small nuclear RNA and mRNA degradation associated)
- LSM6 (LSM6 homolog, U6 small nuclear RNA and mRNA degradation associated)
- CYFIP2 (cytoplasmic FMR1 interacting protein 2)

Set: ZNF511
